# PD243802

Organism: Homo sapiens
Source: Probes & Drugs

Targets (21):
- ALDH1A1 (aldehyde dehydrogenase 1 family member A1): biochemical pActivity 5.0
- ALOX15 (arachidonate 15-lipoxygenase): biochemical pActivity 5.3
- BLM (BLM RecQ like helicase): biochemical pActivity 4.5
- CYP3A4 (cytochrome P450 family 3 subfamily A member 4): biochemical pActivity 4.8
- FFP: biochemical pActivity 4.7
- HPGD (15-hydroxyprostaglandin dehydrogenase): biochemical pActivity 4.6
- HSD17B10 (hydroxysteroid 17-beta dehydrogenase 10): biochemical pActivity 4.95
- KDM4E (lysine demethylase 4E): biochemical pActivity 5.05
- KMT2A (lysine methyltransferase 2A): biochemical pActivity 5.05
- L3MBTL1 (L3MBTL histone methyl-lysine binding protein 1): biochemical pActivity 5.05
- MAPT (microtubule associated protein tau): biochemical pActivity 4.82
- MCL1 (MCL1 apoptosis regulator, BCL2 family member): biochemical pActivity 5.59
- MEN1 (menin 1): biochemical pActivity 5.05
- PKM (pyruvate kinase M1/2): biochemical pActivity 4.8
- POLB (DNA polymerase beta): biochemical pActivity 4.85
- PTPN11 (protein tyrosine phosphatase non-receptor type 11): biochemical pActivity 5.55
- PTPN7 (protein tyrosine phosphatase non-receptor type 7): biochemical pActivity 5.28
- RECQL (RecQ like helicase): biochemical pActivity 4.88
- TDP1 (tyrosyl-DNA phosphodiesterase 1): biochemical pActivity 5.03
- TGR: biochemical pActivity 5.2
- THRB (thyroid hormone receptor beta): biochemical pActivity 4.4
